ABHD16A (Homo sapiens): relations recorded in MSigDB transcription factor motif sets

ABHD16A has its expression controlled by ATF2; ATF3; CREB1; IRF1; IRF2; IRF7; JUN; REPIN1; SP1; TAL1; TCF3; TCF4; TFAP4.